Factor: lin-53 (putative histone-binding protein lin-53)
Species: Caenorhabditis elegans
Database: GTRD 18.06
Method: at least one ChIP-seq meta-cluster of the factor in the promoter, -1000 to +100 bp from the transcription start site

Bound genes (1043):
rpl-35A, lem-4, trap-3, F09E5.11, pash-1, B0495.9, rps-15A, mtss-1, F33H2.3, ahcy-1, ndua-2, nsph-1.2, xrep-4, C34G6.12, linc-60, C37A5.12, pbs-3, fld-1, har-1, hpo-29, spas-1, nurf-1, W08E3.4, dot-1.1, did-2,
R02F2.7, piit-1, 21ur-3995, cct-8, crn-1, hsp-1, phb-1, rnf-1, rps-3A, Y41C4A.9, kbp-4, cct-1, rps-17, W01G7.4, rde-10, sup-35, dnj-9, sas-4, col-2, nefr-1, F40F8.11, B0393.10, cox-6C, Y75B8A.23, T21B10.4,
tbck-1, lin-36, ZK795.2, strm-1, tag-281, pri-1, zfr-1, polh-1, Y54G11A.17, cct-6, ubc-12, mppb-1, Y37E3.22, Y54F10BM.13, imb-3, vps-33.1, pqn-20, edc-4, mrpl-58, tcab-1, citk-1, set-16, Y82E9BR.3, pabp-2, sap-140,
linc-92, exos-9, rps-24, san-1, Y75B8A.7, VF15C11L.1, M70.5, penr-1, mesp-1, fbxb-85, F48A11.4, Y41C4A.23, dhs-11, ift-43, R07E4.3, ahsa-1, aka-1, linc-78, Y38A10A.10, spe-39, tomm-20, T23H2.3, pbs-1, 21ur-13751, F42G8.16,
cav-2, ZK829.7, kars-1, his-67, cest-5.1, cdgs-1, VC5.2, rae-1, thum-1, K12H4.5, F57A10.2, WBGene00195249, ZK994.7, mir-354, F56A8.3, rpl-18A, rpl-9, pcn-1, F54C9.12, npp-8, lem-2, pid-3, rpr-1, atad-3, zip-4,
C02F5.10, R05H5.3, F36A2.9, mboa-6, mdf-1, rft-2, Y38F2AL.12, scc-2, K02F3.2, polk-1, rpl-4, Y81G3A.1, ile-1, app-1, rpn-11, idh-1, F44E2.9, ttc-7, K02F2.11, H14E04.2, Y71G12A.4, rpt-1, sec-12, sas-5, chmp-7,
F29D10.6, sec-24.1, Y47D3A.1, spn-4, pqbp-1.2, C54G4.7, elb-1, rpl-23, C39E9.12, R07E5.7, ctf-4, Y39G8B.2, Y55F3AR.2, exo-1, F32H2.10, Y24D9A.9, gcn-2, mys-1, C45G9.2, ubq-2, snr-6, nduc-2, srr-10, sas-6, Y73B3A.4,
T22C1.5, cor-1, nbet-1, sod-1, snf-6, glt-3, pptr-2, rpl-19, vha-8, attf-2, Y66D12A.10, kbp-1, mrpl-55, F26E4.14, zwl-1, swp-1, pak-2, Y38E10A.31, rpn-5, ect-2, zhit-1, mex-1, mis-12, mrpl-44, npp-1,
C01G10.7, F01F1.3, F38A5.2, tost-1, T04C12.24, Y23H5A.9, F54C9.16, knl-3, F56F3.11, eef-1A.1, exos-8, K07C11.11, F20H11.4, W03B1.9, brc-1, rfp-1, sop-3, rec-1, mtm-9, pcaf-1, cgh-1, mir-2207, cox-6B, Y22D7AL.10, eef-1B.2,
dnj-29, lpd-6, coh-3, mig-22, mrpl-2, mrps-17, Y38F2AL.10, B0041.9, F28F8.9, C34C12.2, nuo-1, eif-3.B, Y57G11C.3, snx-13, nhr-142, C45B11.8, H06I04.9, 21ur-8401, F36A2.7, eas-1, Y38F2AR.16, alg-5, Y25C1A.8, ndua-8, ncbp-2,
W02D9.2, hyls-1, rpl-29, spop-1, dld-1, npp-5, taf-6.2, mak-2, thoc-5, mrpl-45, lpd-2, mcm-7, T22C1.12, atg-3, nol-6, hsp-60, C08F8.13, egl-30, sqv-6, F56B3.3, rcor-1, linc-153, iff-1, R151.12, F25B4.4,
lin-54, clpp-1, K08F11.7, nse-4, ints-4, rbm-3.1, spd-5, pph-4.2, nsf-1, emb-5, wht-3, lin-5, cyk-4, Y71H2AM.3, cdk-2, snrp-3, mut-15, his-37, dpm-3, T27E9.2, ppfr-2, tre-1, orc-5, 21ur-12380, F12F6.14,
F25F2.1, eelo-2, T02E1.2, F55A3.7, Y59A8B.12, phb-2, Y71H2AM.20, T07F10.3, eaf-1, pig-1, F26G1.1, T26E3.4, T24H10.4, acl-2, rps-18, mff-2, C13G3.6, E03H4.9, ZC328.5, 21ur-13616, Y73B3A.23, thoc-3, act-2, isp-1, F57C2.5,
klp-13, cdc-14, C26D10.4, C09H10.13, rpl-37.1, W03F8.4, suds-3, rbm-3.2, cic-1, rab-18, F37F2.2, sri-5, smu-1, figl-1, Y49E10.16, C26F1.14, Y71F9AL.9, sec-61.G, K11H12.13, F53G12.16, tag-267, bag-1, F57B10.17, spd-2, Y37E11AL.3,
gtsf-1, lep-2, ctf-8, rsl-24D1, npp-12, lin-35, rbd-1, cey-2, Y53F4B.9, rps-23, rps-12, ima-3, mars-1, cmtr-1, rpl-39, rpl-6, Y111B2A.25, K08D12.3, F12A10.8, isy-1, snpc-1.1, Y94H6A.3, mif-3, W03H9.2, cyc-2.1,
K08F9.4, F37F2.4, W02H5.11, ric-19, Y24D9A.10, rab-11.1, 21ur-12279, smc-4, unc-45, pfs-2, C29E4.12, F02E9.1, F26E4.16, pmlr-1, F54E7.10, Y41D4B.4, rcat-1, aipl-1, C17C3.23, Y104H12D.2, B0511.17, sna-3, eif-3.C, gst-43, C09E7.7,
nduf-11, tasp-1, haf-3, uba-5, pold-1, Y71F9AL.19, 21ur-13468, spdl-1, lin-9, Y17G7B.18, mdt-26, sre-1, F09E5.9, C18A11.13, C06A1.9, ZK994.t2, ntl-11, ctns-1, iff-2, C37A2.8, sls-2.2, ndx-6, num-1, rib-2, emb-1,
scc-1, cdc-48.2, mig-5, rbmx-2, ubr-4, mog-4, popl-1, ptpn-22, patr-1, C13G3.8, rmh-2, larp-5, allo-1, snr-3, asb-2, rsp-6, R04F11.5, sec-61.A, F56F3.10, slmp-1, syf-2, tba-2, snr-1, spcs-2, mix-1,
D2024.4, spcs-3, rbx-1, chd-1, gap-3, gex-3, C30B5.2, cyn-3, atp-1, fcd-2, ari-1.4, grld-1, stc-1, puf-9, Y82E9BR.30, ubc-18, pola-1, slc-25A32, cdt-1, R02F2.4, T06E6.1, txdc-9, sys-1, nrd-1, ppm-1.A,
vars-1, gly-9, pdi-6, F53E10.6, dna-2, W04B5.5, rps-5, mau-2, smo-1, eef-1G, ears-2, C27F2.9, Y47G6A.3, F32D8.13, mrpl-49, madf-8, pfd-1, mrpl-15, eif-3.J, daf-15, mcm-2, E02D9.1, bmy-1, rars-1, 21ur-7304,
thoc-7, ubc-7, dnj-12, wdr-46, Y54E10A.10, crt-1, abtm-1, K08F4.14, F59A6.11, C26F1.13, sti-1, Y62F5A.12, icp-1, lrpr-1, spt-16, Y39G10AR.9, C24F3.7, lbp-4, K04G7.1, C03H5.3, rplp-2.1, his-64, R06F6.12, E01B7.2, klp-18,
uncp-18, czw-1, C03H5.5, rbc-2, ubql-1, bop-1, K07E8.13, C24F3.2, mrg-1, zipt-9, F22G12.4, Y82E9BR.27, his-63, vps-51, Y51H7C.3, asg-2, dnj-11, nasp-2, mrpl-28, mrpl-47, citk-2, hmgs-1, B0491.6, rpl-3, par-2,
rpl-28, B0336.16, par-5, gmn-1, hil-3, mcm-10, pqn-21, let-858, rnp-6, col-38, cku-80, fzy-1, lsy-2, Y41C4A.11, kup-1, mdt-9, plrg-1, fan-1, his-59, agl-1, fbxa-90, rpl-36A, ubc-6, hel-1, F56D5.4,
ufd-3, btf-1, teg-1, hex-3, Y32H12A.8, csa-1, mtg-1, K07D4.2, cdk-1, cyb-1, glr-6, C37A5.7, 21ur-12807, pigm-1, T10E9.8, lin-7, Y41E3.1, ssb-1, znf-207, pir-2, hsp-90, rpl-7A, rsp-5, mdt-22, pqbp-1.1,
orc-3, rps-27A, fbxb-88, wdfy-2, ints-5, fipr-17, alh-9, K07E8.7, eif-3.E, pfd-6, sqd-1, K01G5.10, W02H5.2, T14B4.3, prx-19, rde-2, npp-19, ego-2, nrde-2, tag-280, F56C11.3, Y50D4C.5, 21ur-13226, B0361.11, ZK970.11,
spin-4, air-1, rab-7, adr-1, copa-1, mbf-1, T24B8.12, gei-14, sluh-7, F22B3.19, kbp-3, F54C9.14, set-17, sco-1, F53G12.12, C24H12.4, Y41D4A.4, hsp-110, sqv-3, mtcu-2, LLC1.120, AH9.7, ecps-1, pif-1, prp-19,
eef-2, Y59E9AL.36, rpl-5, W04B5.3, dnj-23, C54E4.10, ceh-92, syf-3, umps-1, 21ur-15547, F28C1.12, ndc-80, clec-53, F01G4.6, F32B6.14, K11H12.12, rbg-2, hcp-1, Y53F4B.11, F53H1.4, sut-6, tir-1, mtx-1, K08F4.3, Y17G9B.5,
T10B5.3, mrt-2, eif-3.I, hpo-18, nra-2, F09E5.18, clsp-1, his-68, uba-2, dpl-1, C54D10.10, vps-4, F44E7.9, lpd-3, rsa-2, supr-1, fib-1, apg-1, pdhk-2, ccdc-47, K04C2.8, smc-5, nosr-1, C07E3.9, Y41D4A.6,
21ur-3824, lem-3, F58A4.6, gpr-1, ifet-1, rps-15, hpo-9, ruvb-1, srh-16, Y75B8A.18, F29C4.9, mafr-1, rcq-5, mcm-4, W03C9.5, F20D12.12, Y38A10A.8, cdl-1, cap-2, usp-46, acs-19, T10E9.2, ddp-1, Y65B4BR.10, micu-3,
sld-2, vps-28, Y17G7B.25, unc-85, ima-2, nol-58, mrrf-1, rfc-4, vha-3, sls-2.8, F44B9.11, cpsf-1, W08E12.7, F09G2.14, bir-1, sec-61.B, lpd-7, fbxc-23, srpa-68, Y47G6A.14, ash-2, mdt-18, spot-1, dhhc-4, icd-2,
K10D2.5, try-5, Y54G9A.5, H06I04.8, Y55F3AM.9, snr-2, hsr-9, cye-1, efl-1, C54C6.9, nspc-17, F17C11.15, ttc-4, C01B10.9, C17C3.22, pqn-80, T24B8.7, C26F1.3, F10E7.5, sna-2, C45B11.9, F44E2.8, acl-6, R13A5.16, pbs-7,
rha-2, elof-1, Y45F10D.7, C47E8.4, ZK795.3, snpc-3.4, hut-1, sucl-2, ify-1, rps-3, picd-1, orc-1, B0336.14, Y71G12B.30, T13F2.6, vps-72, pas-5, rpa-2, rps-28, drr-2, npp-6, F35G12.7, dhhc-7, set-21, fbxl-2,
pdr-1, dad-1, sars-2, cox-5A, wwp-1, csc-1, C42D4.18, Y46E12BL.2, his-24, C26B2.7, mcrs-1, enee-1, knl-1, sur-2, mec-6, F19B6.1, dnsn-1, F13G3.10, ufd-2, cct-5, W02H5.17, tbc-3, rpc-1, his-60, wee-1.3,
rme-8, islo-1, cyb-3, rif-1.1, T04C12.18, 21ur-5528, act-1, Y48A6C.4, rpl-41.2, T22C1.1, enpl-1, hrpu-2, Y37E3.27, R04F11.2, abhd-11.2, fau-1, F28D1.13, cyn-10, eel-1, mrps-7, rps-20, rom-4, dnj-28, 21ur-10581, F57C9.4,
ska-3, R148.3, ints-1, spat-2, 21ur-11529, F54E7.11, vha-16, F58B3.6, B0250.5, cwf-19L1, Y87G2A.18, rsp-3, 21ur-14295, K07B1.7, ekl-4, pcmd-1, rpl-10a, imp-2, mir-5549, rsr-1, atm-1, mog-3, uri-1, F25D1.11, lin-53,
prcc-1, pafo-1, ubc-9, nrde-4, etfb-1, F56D2.2, Y62E10A.20, Y87G2A.1, vps-25, mrps-16, cept-2, Y119D3B.12, C46C2.12, isw-1, ant-1.1, trm-2A, acdh-13, 21ur-13301, mel-32, F32D8.7, C30C11.14, hach-1, rpl-37A, pri-2, C34C12.8,
Y37E3.21, nep-26, C09H10.11, cogc-2, vig-1, rps-19, tofu-1, mdh-2, tbb-1, dscc-1, 21ur-12499, ostb-1, pqn-70, dock-11, W06B11.7, lsm-5, C34E10.10, chaf-2, mes-2, rpl-11.2, K11H12.8, F28C1.1, rpb-11, cra-1, Y38E10A.22,
atx-2, lelo-4, H35B03.2, vha-1, tag-266, rps-21, R01H2.8, eif-3.G, frg-1, rpl-27A, atp-2, dbt-1, cpf-2, gsr-1, Y66D12A.7, Y38E10A.24, mys-4, W04A8.6, Y59C2A.2, pdi-3, cebp-2, stip-1, cox-5B, K07C5.3, abcf-2,
slr-2, cmtr-2, ddx-46, B0041.8, C17H12.2, tbcd-1, F10E9.11, Y39B6A.43, Y48A6B.3, cdc-48.1, cap-1, C45G9.11, clic-1, F29D10.7, bmk-1, T23F6.3, cdc-7, cdk-11.2, nos-3, spg-7, dyf-3, R151.11, gcn-1, rpb-8, M163.19,
cogc-6, K07C5.13, F12F6.13, C35D10.18, rtcb-1, pdtf-1, K05C4.7, rpl-35, pfd-5, spat-1, F13H8.2, rpn-3, melo-2, ippk-1, smr-1, ZK418.5, ppm-1.D, kle-2, R07E4.5, rpl-12, Y38F2AL.8, rpl-22, W03A5.2, M117.12, gmps-1,
F09G2.2, daz-1, farl-11, frpr-14, lias-1, M117.3, M01E5.4, rpl-15, F38A1.8, F39H11.1, W09B6.4, F08F3.8, rps-27, Y39E4B.6, rpl-7, npp-3, Y75B8A.19, eri-12, tiar-1, trpp-10, smg-8, npp-22, F54D8.6, efr-3, sdz-1,
sep-1, exos-2, Y53C12A.3, gtbp-1, Y55F3BR.1, 21ur-6245, F54C9.17, top-2, pdhb-1, Y53C12B.1, nmad-1, arx-6, F02E9.3, rpl-14, utp-20, E03H4.8, tim-1, nbs-1
